rRNA primary transcript binding
Xenopus tropicalis, Gene Ontology annotations

Binding to an unprocessed ribosomal RNA transcript.

Identifier: GO:0042134
Synonyms: pre-rRNA binding
Parent terms: is a rRNA binding
Aspect: molecular function
Evidence codes: IBA biological aspect of ancestor; IEA electronic annotation

Genes annotated directly (3):
- cavin1 (caveolae associated protein 1): enables, IBA
- imp4 (IMP4, U3 small nucleolar ribonucleoprotein): enables, IEA
- rpf1 (ribosome production factor 1 homolog): enables, IEA
